# early-onset dystonia and/or spastic paraplegia

Organism: Xenopus laevis
Source: Alliance of Genome Resources disease annotations
Evidence codes: IEA electronic annotation

A dystonia characterized by variable onset of dystonia, spasticity, or both that has material basis in heterozygous mutation in the ATP5MC3 gene on chromosome 2q31.1.

Associated genes (2):
- atp5mc3.L (ATP synthase membrane subunit c locus 3 L homeolog): implicated via orthology, IEA based on ATP5MC3 (Hsa)
- atp5mc3.S (ATP synthase membrane subunit c locus 3 S homeolog): implicated via orthology, IEA based on ATP5MC3 (Hsa)

Identifier: DOID:0070445
Synonyms: ATP5G3-ASSOCIATED DISORDER; DYTSPG
Parent terms: is a autosomal dominant disease; is a hereditary spastic paraplegia; is a dystonia
